# tRNA import into nucleus

Organism: Saccharomyces cerevisiae S288C
Source: Gene Ontology annotations
Aspect: biological process
Evidence codes: IMP mutant phenotype

The directed movement of tRNA from the cytoplasm to the nucleus.

Genes annotated directly (4):
- MTR10 (mRNA transport regulator MTR10): involved in, IMP PMID:33074312
- SIS1 (type II HSP40 co-chaperone SIS1): involved in, IMP (part of cellular response to starvation) PMID:25853343
- SSA2 (Hsp70 family chaperone SSA2): involved in, IMP (part of cellular response to starvation) PMID:25853343; IMP PMID:33074312
- YDJ1 (type I HSP40 co-chaperone YDJ1): involved in, IMP (part of cellular response to starvation) PMID:25853343

Identifier: GO:0035719
Synonyms: retrograde tRNA transport into nucleus; tRNA nuclear import
Parent terms: is a RNA import into nucleus; is a tRNA transport
